# CLEVIDIPINE

Organism: Homo sapiens
Source: Probes & Drugs

Targets (5):
- CACNA1F (calcium voltage-gated channel subunit alpha1 F): blocker; drug target
- ABCB11 (ATP binding cassette subfamily B member 11): biochemical pActivity 4.44
- CACNA1D (calcium voltage-gated channel subunit alpha1 D): blocker; drug target
- CACNA1C (calcium voltage-gated channel subunit alpha1 C): blocker; cellular pActivity 7.62
- CACNA1S (calcium voltage-gated channel subunit alpha1 S): blocker; drug target
